Relations of Homo sapiens CLPS in curated interaction databases, through Pathway Commons

CLPS interacts with GLP1R (BioGRID) [PMID 26272612]; LIPF (HPRD) [PMID 11099794]; PNLIP (BIND/HPRD) [PMID 11278590]; PNLIPRP2 (HPRD) [PMID 15287741].